supercoiled DNA binding (GO:0097100)
Mus musculus, miEAA, GO Annotations indirect mature

microRNAs (14):
mmu-miR-466b-3p, mmu-miR-5135, mmu-miR-466c-3p, mmu-miR-466o-3p, mmu-miR-759, mmu-miR-3082-5p, mmu-miR-3089-5p, mmu-miR-466m-3p, mmu-miR-466p-3p, mmu-miR-26a-5p, mmu-miR-1195, mmu-miR-1199-5p, mmu-miR-876-5p, mmu-miR-1b-5p
